Disease: Bjornstad syndrome
Species: Rattus norvegicus
Database: Alliance of Genome Resources disease annotations
Description: A syndrome that is characterized by early onset of hearing loss and hair loss due to pili torti, has material basis in homozygous or compound heterozygous mutation in the BCS1L gene on chromosome 2q35.
Identifier: DOID:0050677
Synonyms: BJS; deafness and pili torti, Bjornstad type; deafness-pili torti-hypogonadism syndrome; pili torti and nerve deafness; pili torti-deafness syndrome; pili torti-sensorineural hearing loss
Parent terms: is a autosomal recessive disease; is a sensorineural hearing loss; is a syndrome; is a hair disease; is a mitochondrial metabolism disease
Evidence codes: IEA electronic annotation

Associated genes (1):
- Bcs1l (BCS1 ubiquinol-cytochrome c reductase complex chaperone): implicated via orthology, IEA based on BCS1 (Sce), BCS1L (Hsa)
